GO term: N-acetyl-beta-D-glucosaminide beta-(1,3)-galactosyltransferase activity
Species: Mus musculus
Database: Gene Ontology annotations
Description: Catalysis of the reaction: an N-acetyl-beta-D-glucosaminyl derivative + UDP-alpha-D-galactose = a beta-D-galactosyl-(1->3)-N-acetyl-beta-D-glucosaminyl derivative + H+ + UDP.
Identifier: GO:0008499
Synonyms: UDP-Gal:beta-GlcNAc beta-1,3-galactosyltransferase activity; UDP-galactose beta-N-acetylglucosamine beta-1,3-galactosyltransferase activity; UDP-galactose:beta-N-acetylglucosamine beta-1,3-galactosyltransferase activity
Parent terms: is a UDP-galactosyltransferase activity; is a beta-1,3-galactosyltransferase activity
Aspect: molecular function
Evidence codes: IBA biological aspect of ancestor; IDA direct assay; IEA electronic annotation; ISO sequence orthology; ISS sequence or structural similarity

Genes annotated directly (5):
- B3galt1 (UDP-Gal:betaGlcNAc beta 1,3-galactosyltransferase, polypeptide 1): enables, IDA PMID:11784317; IDA PMID:9417047; IEA; ISS; 2 more
- B3galnt1 (UDP-GalNAc:betaGlcNAc beta 1,3-galactosaminyltransferase, polypeptide 1): enables, IDA PMID:9417047; IBA
- B3galt2 (UDP-Gal:betaGlcNAc beta 1,3-galactosyltransferase, polypeptide 2): enables, IDA PMID:9417047; IEA; ISS; IBA; 1 more
- B3galt5 (UDP-Gal:betaGlcNAc beta 1,3-galactosyltransferase, polypeptide 5): enables, IBA
- B3galt4 (UDP-Gal:betaGlcNAc beta 1,3-galactosyltransferase, polypeptide 4): enables, IEA; ISO
